Organism: Homo sapiens
Source: miEAA, GO Annotations indirect mature

microRNAs (63):
- hsa-let-7g-3p
- hsa-miR-1-3p
- hsa-miR-100-3p
- hsa-miR-106a-5p
- hsa-miR-106b-5p
- hsa-miR-125a-5p
- hsa-miR-125b-5p
- hsa-miR-142-3p
- hsa-miR-146a-5p
- hsa-miR-155-5p
- hsa-miR-17-5p
- hsa-miR-186-3p
- hsa-miR-195-5p
- hsa-miR-20a-5p
- hsa-miR-20b-5p
- hsa-miR-214-3p
- hsa-miR-223-3p
- hsa-miR-24-3p
- hsa-miR-26b-5p
- hsa-miR-301b-3p
- hsa-miR-302a-3p
- hsa-miR-302b-3p
- hsa-miR-302c-3p
- hsa-miR-302d-3p
- hsa-miR-302e
- hsa-miR-372-3p
- hsa-miR-373-3p
- hsa-miR-424-5p
- hsa-miR-432-5p
- hsa-miR-4438
- hsa-miR-4468
- hsa-miR-4640-5p
- hsa-miR-4726-5p
- hsa-miR-4731-5p
- hsa-miR-4735-5p
- hsa-miR-4775
- hsa-miR-484
- hsa-miR-487b-5p
- hsa-miR-5089-5p
- hsa-miR-512-3p
- hsa-miR-519d-3p
- hsa-miR-520a-3p
- hsa-miR-520b-3p
- hsa-miR-520c-3p
- hsa-miR-520d-3p
- hsa-miR-520e-3p
- hsa-miR-520g-3p
- hsa-miR-520h
- hsa-miR-526b-3p
- hsa-miR-5589-5p
- hsa-miR-590-3p
- hsa-miR-619-5p
- hsa-miR-6504-3p
- hsa-miR-6506-5p
- hsa-miR-6508-3p
- hsa-miR-6512-3p
- hsa-miR-6720-5p
- hsa-miR-6807-5p
- hsa-miR-6849-3p
- hsa-miR-6853-5p
- hsa-miR-7151-3p
- hsa-miR-93-5p
- hsa-miR-98-5p

microRNA set: CCR5 chemokine receptor binding (GO:0031730)
